Gene set: transcription factor complex
Species: Homo sapiens
Database: Harmonizome dataset COMPARTMENTS Text-mining Protein Localization Evidence Scores
Description: A protein complex that is capable of associating with DNA by direct binding, or via other DNA-binding proteins or complexes, and regulating transcription. (Gene Ontology, GO_0005667)
Set type: cellular component
Association: protein-cellular component associations from automated text-mining of biomedical literature
Measurement: association by text-mining

Genes (50):
- SMAD4 (SMAD family member 4)
- SMAD3 (SMAD family member 3)
- SMAD2 (SMAD family member 2)
- SMAD7 (SMAD family member 7)
- TGFB1 (transforming growth factor beta 1)
- TGFBR1 (transforming growth factor beta receptor 1)
- SMAD6 (SMAD family member 6)
- CDK8 (cyclin dependent kinase 8)
- MED12 (mediator complex subunit 12)
- SUPT7L (SPT7 like, STAGA complex subunit gamma)
- EID2 (EP300 interacting inhibitor of differentiation 2)
- CCNC (cyclin C)
- CDK19 (cyclin dependent kinase 19)
- MED13 (mediator complex subunit 13)
- MED17 (mediator complex subunit 17)
- MED16 (mediator complex subunit 16)
- RNF111 (ring finger protein 111)
- TRRAP (transformation/transcription domain associated protein)
- MED15 (mediator complex subunit 15)
- BAZ1A (bromodomain adjacent to zinc finger domain 1A)
- SKIL (SKI like proto-oncogene)
- CDKN2B (cyclin dependent kinase inhibitor 2B)
- ACVR1B (activin A receptor type 1B)
- PPM1A (protein phosphatase, Mg2+/Mn2+ dependent 1A)
- CDK11A (cyclin dependent kinase 11A)
- SMAD5 (SMAD family member 5)
- FOXH1 (forkhead box H1)
- DHDH (dihydrodiol dehydrogenase)
- MMP12 (matrix metallopeptidase 12)
- JUNB (JunB proto-oncogene, AP-1 transcription factor subunit)
- SKI (SKI proto-oncogene)
- LEMD3 (LEM domain containing 3)
- TPH1 (tryptophan hydroxylase 1)
- KDR (kinase insert domain receptor)
- KAT2B (lysine acetyltransferase 2B)
- CDKN1B (cyclin dependent kinase inhibitor 1B)
- BMPR1A (bone morphogenetic protein receptor type 1A)
- PF4 (platelet factor 4)
- SOX2 (SRY-box transcription factor 2)
- CCL3 (C-C motif chemokine ligand 3)
- MMP3 (matrix metallopeptidase 3)
- NANOG (Nanog homeobox)
- NKX2-1 (NK2 homeobox 1)
- TERT (telomerase reverse transcriptase)
- JUN (Jun proto-oncogene, AP-1 transcription factor subunit)
- TGFBR2 (transforming growth factor beta receptor 2)
- TIMP1 (TIMP metallopeptidase inhibitor 1)
- APOC3 (apolipoprotein C3)
- CDKN1A (cyclin dependent kinase inhibitor 1A)
- BCL2L11 (BCL2 like 11)
